Organism: Mus musculus
Source: Gene Ontology annotations
Aspect: biological process
Evidence codes: IMP mutant phenotype; ISO sequence orthology; ISS sequence or structural similarity

Genes annotated directly (3):
- Ccl21a (C-C motif chemokine ligand 21 (serine)): involved in, ISS; ISO
- Ccl21b (C-C motif chemokine ligand 21B (leucine)): involved in, ISO
- Spi1 (Spi-1 proto-oncogene): involved in, IMP PMID:31314592

GO term: positive regulation of myeloid dendritic cell chemotaxis
Any process that activates or increases the frequency, rate or extent of myeloid dendritic cell chemotaxis.
Identifier: GO:2000529
Parent terms: is a positive regulation of dendritic cell chemotaxis; is a regulation of myeloid dendritic cell chemotaxis
Regulates: positively regulates myeloid dendritic cell chemotaxis
